Transcription factor: ZNF264 (zinc finger protein 264)
Species: Homo sapiens
Database: ChEA3 tissue library, fibroblast
Content: genes co-expressed with the factor in samples of this tissue

Co-expressed genes (300):
CCDC125, NOPCHAP1, WDPCP, CFLAR, FAM241A, ADAMTSL3, KPNA5, MORC4, KIAA1328, FRK, METTL21A, TMEM212, FTO, MIPOL1, BLOC1S6, KLRD1, TMEM45A, CYSLTR1, SFT2D2, CYP3A5, KCNB1, SULT1B1, TBC1D8B, C4orf36, ASTN2,
C15orf40, CFAP54, FAM228B, HLA-DQA1, INTU, LRIG2, ACOT11, PARP15, ASB3, NEDD4, RASEF, ATP9B, SMAD2, PCDHA4, FSIP2, KYNU, RPS6KA5, RP11-10O17.1, PGM5P2, ZNF8, CHD2, ZNF814, ORC4, REL, VMP1,
ACBD7, RPAP2, ZNF562, TMEM182, IRGQ, DNM1P51, ORC6, CLN5, AGO3, DPY19L2P2, HAPSTR1, GOSR1, SPN, ODF2L, BBS5, RP11-192H23.4, FAM221A, CDC42EP3P1, OR7E100P, AC004813.1, RP11-193I22.2, NBPF10, C2orf81, ARID1B, ZNF445,
HELB, EPC1, ZNF844, ZNF506, CFAP69, SCAND2P, C5AR2, RP11-307A17.2, L2HGDH, MAPKAPK5, POLR2J3, SCIMP, TIGD1, MTO1, ZC3H11D, GIGYF2, CIITA, IKZF3, RP11-153M7.3, ZNF793, WTIP, HERC2P5, AL023806.1, HERC2P8, SAMD11P1,
MYLK3, ZBTB25, SMG1, OPHN1, RP11-98J23.1, ZNF587, CNKSR3, MPV17L, AMDHD1, ZBTB37, LRCH3, RSRC2, SPDYE16, CCDC122, UNC80, ZNF200, SMG1P1, ATP10B, ZNF292, EYS, ZNF891, XKR9, MYORG, YOD1, MCF2L2,
ETFB, MEGF11, MBD5, NIBAN3, PEX26, TFAP2A, HINFP, CA5A, SLC35E3, RABGGTB, CRIPTOP6, LA16C-431H6.6, SLC2A3P4, INPP5B, PPP1R26P1, EFHC1, NBPF9, PDE12, AAK1, METTL2B, GNB5, TSSC2, ANKLE2, LRRC57, RREB1,
RP11-397P13.6, ZNF280D, B4GALNT2, RP11-567G24.1, RASGRP3, C2CD3, VPS53, WHAMMP3, SRGAP1, MTRFR, SLC4A8, TUBB3P2, ZNF665, ZNF556, MED9, ETF1P2, REXO1L1P, HOOK2, TYRO3P, INO80C, TRA2B, RP11-39E3.4, BRD2, PGAM1P5, GPATCH2L,
EXOSC6, HNRNPRP1, PHC3, SLFN12L, MS4A4E, RP11-445J14.1, RP11-635N19.2, RP11-17E4.1, LRRTM4, AP000769.1, PTGR2, GLB1L3, SERPINA10, NAIP, ING5, WDFY2, HERC2P9, ZNF431, KIR3DX1, TPST2P1, TAOK1, TSLIG3C, TCF4, SLC25A16, INTS6,
RILPL1, POU2AF1, MTCO1P29, HOOK3, RP11-823P9.3, MGAT4C, KRT18P57, LRRD1, ABL2, RYKP1, CCDC180, RP11-239C9.1, TRIM52, ERVW-1, TAF8, MDM4, STARD8, NFAT5, CACNA1D, ZNF383, MT-ND5, RP11-437B10.1, GNRHR2, GSG1, CBFA2T2,
AL590235.1, RPL32P3, CEP295NL, SH2D3A, GLIPR1L2, ZFP14, MTCYBP18, FAM227A, ABI2, ZNF674, RP11-253M7.3, XPNPEP3, IZUMO2, SLFNL1, RCSD1, SZT2, DMAC2L, CCDC198, AVL9, ZCCHC8, GPR82, KMT2A, ZNF750, CLK3, PDE6A,
CYB5R4, ZNF329, TLE4, EPB41L4A, HNRNPA1P49, ZNF746, TMPPE, SLC38A9, C4BPB, CTB-75G16.1, AL136097.1, ZNF766, RGPD5, CASP10, ZNF471, ST3GAL2, VAV1, GYG2P1, GPR157, RP11-848G14.5, ERVFRD-1, EID3, ST7L, TMEM192, ALG11,
HLA-V, ZNF519, ACAP1, TYW5, PLEKHD1, HAP1, POMK, TANC2, ZNF788P, MAB21L3, RBM15, SOD2, CACNG8, EIF4A2, ZC3H6, RTL1, TIMM23B, RP11-278C7.2, BNIP3P8, AC073065.3, SSBP2, SLC29A4, BAZ2B, CCDC200, MED13L
